Organism: Rattus norvegicus
Source: Gene Ontology annotations
Aspect: biological process
Evidence codes: IEA electronic annotation; IEP expression pattern; ISO sequence orthology; ISS sequence or structural similarity

Genes annotated directly (4):
- Cd44 (CD44 molecule): involved in, IEP PMID:15947460
- Ddit3 (DNA-damage inducible transcript 3): involved in, ISS; ISO
- Lyl1 (LYL1, basic helix-loop-helix family member): involved in, ISS; IEA; ISO
- S1pr1 (sphingosine-1-phosphate receptor 1): involved in, ISS; IEA; ISO

Genes annotated directly: acts upstream of or within, ISO (4):
Ankrd17 Cdh5 Mmp2 Reck

GO term: blood vessel maturation
A developmental process, independent of morphogenetic (shape) change, that is required for a blood vessel to attain its fully functional state.
Identifier: GO:0001955
Parent terms: is a anatomical structure maturation; part of blood vessel development
